Organism: Homo sapiens
Source: DSigDB
Evidence: PubChem bioassay activity

Targets (1):
- SENP8 (SUMO peptidase family member, NEDD8 specific)

Compound: ISOPHTHALIC ACID
